intracellular sulfate ion homeostasis
Drosophila melanogaster, Gene Ontology annotations

A homeostatic process involved in the maintenance of a steady state level of sulfate ions within a cell.

Identifier: GO:0030642
Synonyms: cellular sulfate ion homeostasis
Parent terms: is a sulfate ion homeostasis; is a intracellular chemical homeostasis
Aspect: biological process
Evidence codes: IMP mutant phenotype

Genes annotated directly (1):
- shop (shopper): involved in, IMP PMID:30158546
